Organism: Saccharomyces cerevisiae S288C
Source: Gene Ontology annotations
Aspect: cellular component
Evidence codes: IDA direct assay

Genes annotated directly (2):
- IOC3 (Ioc3p): part of, IDA PMID:12482963
- ISW1 (chromatin-remodeling ATPase ISW1): part of, IDA PMID:12482963

GO term: Isw1a complex
An Isw1 complex that binds DNA and has nucleosome-stimulated ATPase activity. In S. cerevisiae, contains an Isw1p ATPase subunit in complex with Ioc3p.
Identifier: GO:0036436
Parent terms: is a Isw1 complex
